Drug targets in DrugBank (Homo sapiens), drug, status and target genes

(Z)-3-BENZYL-5-(2-HYDROXY-3-NITROBENZYLIDENE)-2-THIOXOTHIAZOLIDIN-4-ONE (experimental): NMT2
1-(CYCLOHEXYLAMINO)-3-(6-METHYL-3,4-DIHYDRO-1H-CARBAZOL-9(2H)-YL)PROPAN-2-OL (experimental): NMT2
Myristoyl-Coa (experimental): NMT2
S-(2-oxo)pentadecylcoa (experimental): NMT2
7-thionicotinamide-adenine-dinucleotide phosphate (experimental): NNT
Inarigivir soproxil (status not stated): NOD2
1-hydroxy-2-isopropylguanidine (experimental): NOS1
2-butyl-1-hydroxyguanidine (experimental): NOS1
5-N-Allyl-arginine (experimental): NOS1
Methylene blue (approved): NOS1, GUCY1A2
S-Ethyl-N-[4-(Trifluoromethyl)Phenyl]Isothiourea (experimental): NOS1
[(1S)-4-(1-Aminobutylideneamino)-1-carboxybutyl]azanium (experimental): NOS1
(2S)-2-methyl-2,3-dihydrothieno[2,3-f][1,4]oxazepin-5-amine (experimental): NOS2
(3R)-3-[(1,2,3,4-tetrahydroisoquinolin-7-yloxy)methyl]-2,3-dihydrothieno[2,3-f][1,4]oxazepin-5-amine (experimental): NOS2
(3S)-1-(1,3-BENZODIOXOL-5-YLMETHYL)-3-[4-(1H-IMIDAZOL-1-YL)PHENOXY]PIPERIDINE (experimental): NOS2
1-(6-CYANO-3-PYRIDYLCARBONYL)-5',8'-DIFLUOROSPIRO[PIPERIDINE-4,2'(1'H)-QUINAZOLINE]-4'-AMINE (experimental): NOS2, NOS1
1-[4-(AMINOMETHYL)BENZOYL]-5'-FLUORO-1'H-SPIRO[PIPERIDINE-4,2'-QUINAZOLIN]-4'-AMINE (experimental): NOS2
2-Aminothiazoline (experimental): NOS2, NOS3, NOS1
3-Bromo-7-Nitroindazole (experimental): NOS2, NOS3, NOS1
4-(1,3-BENZODIOXOL-5-YLOXY)-2-[4-(1H-IMIDAZOL-1-YL)PHENOXY]-6-METHYLPYRIMIDINE (experimental): NOS2
4-(1,3-BENZODIOXOL-5-YLOXY)-2-[4-(1H-IMIDAZOL-1-YL)PHENOXY]PYRIMIDINE (experimental): NOS2
4-(1H-IMIDAZOL-1-YL)PHENOL (experimental): NOS2
4-({4-[(4-methoxypyridin-2-yl)amino]piperidin-1-yl}carbonyl)benzonitrile (experimental): NOS2, NOS1
4R-Fluoro-N6-ethanimidoyl-L-lysine (experimental): NOS2
5-(4'-AMINO-1'-ETHYL-5',8'-DIFLUORO-1'H-SPIRO[PIPERIDINE-4,2'-QUINAZOLINE]-1-YLCARBONYL)PICOLINONITRILE (experimental): NOS2
5-Nitroindazole (experimental): NOS2, NOS3
6-Nitroindazole (experimental): NOS2, NOS3
7-Nitroindazole (experimental): NOS2, NOS3, NOS1
ALT-2074 (status not stated): NOS2
Arginine (nutraceutical): NOS2, SLC7A1, ASS1, ARG2, NOS3, SLC7A4, AZIN2, ASL, SLC7A3
Bardoxolone (status not stated): NOS2, CASP8
Curcumin (approved): NOS2, CA12, VDR, CA6, CA9, GSTP1, CA14, APP, ABCC5, MMP9, CYP3A4, PTGS2, PTGS1, DNMT3B, CA4, MMP13, PPARG, CA2, CBR1, CA1, XDH
Dexamethasone (approved): NOS2, NR3C1, NR1I2, ANXA1, NR0B1
Dexamethasone acetate (approved): NOS2, NR3C1, NR1I2, ANXA1, NR0B1
Dipyrithione (approved): NOS2, PTGS2
ETHYL 4-[(4-CHLOROPYRIDIN-2-YL)AMINO]PIPERIDINE-1-CARBOXYLATE (experimental): NOS2
ETHYL 4-[(4-METHYLPYRIDIN-2-YL)AMINO]PIPERIDINE-1-CARBOXYLATE (experimental): NOS2, NOS3
Fenoxaprop-ethyl (status not stated): NOS2, NOS3
GW-274150 (status not stated): NOS2
Imidazole (experimental): NOS2, MB, AK2, MYO1E, DMC1, CYCS, PIM1, GPHN, LTA4H
